# ZNF770 (zinc finger protein 770)

Organism: Homo sapiens
Source: ChEA3, Enrichr query co-occurrence library
Content: the 300 genes that most often appear with the factor in gene lists submitted for enrichment analysis

Co-occurring genes (298):
NCOA3, EGR1, PDPK1, HOOK2, SLC38A2, BHLHE40, CHD9, HOOK1, FEM1C, DDIT4, LCOR, OSBPL8, DDR2, GNPDA1, FOS, EPRS1, AURKB, ATRX, KIF5B, SLC22A5, JMJD1C, TFRC, CTDSP2, FOXN2, EEA1,
JUN, USP1, CPEB4, ZMAT3, SLC7A5, NRIP1, LRIG1, PRNP, BCLAF1, PTAR1, RB1CC1, HSPH1, NFAT5, AFF4, CCND1, ARRDC3, ZBTB41, INSIG1, ZNF146, HECA, EXOC5, ALCAM, MYC, PJA2, MAPK6,
VEGFA, POLR1G, BBX, TXNIP, ZNF292, CDK6, TNPO1, ANKRD12, COLEC11, SMG1, USP9X, YOD1, NUFIP2, HECTD1, HNRNPU, CHML, PCDHB16, SLC7A11, FZD9, SLC4A7, SLC38A1, SLC20A1, TRAF3, TAOK1, ARL5B,
HOOK3, PIK3R1, ZNF644, POLR1B, MBNL1, IREB2, DPYSL2, ROCK2, TP53INP1, NR3C1, SECISBP2L, INSL6, FEM1B, SRCAP, RICTOR, LRRC58, KLF4, TMEM106B, DDX21, ACSL3, NAMPT, CHD1, DUSP12, AHNAK, EDEM3,
AKAP11, DCP2, ZNF148, SKIL, CISD2, MTHFD2, SUZ12, MBNL2, PSAT1, CLIC4, KMT2C, RORA, SLC25A36, RFX7, ARHGAP5, LTN1, ID3, MAP1B, CCN2, PXDN, TMEM123, UHMK1, TOB1, SACS, MKLN1,
ENAH, QSER1, XIAP, USP34, CDKN1A, PIK3C2A, COPS2, AMD1, IL6ST, MIS18BP1, ZNF217, ITM2C, PHLDA1, HSPA13, PCMTD1, BAZ2B, ITGAV, PPP1CB, VPS13C, STAG2, CBX5, ERBIN, EFR3A, KLHL24, RESF1,
RND3, ETNK1, NR1D2, UBE3A, MBD1, PANK3, WASHC4, PTP4A1, NCKAP1, PHIP, TRIP11, ZBTB44, TBL1XR1, ERRFI1, RSL24D1, MED13, BNIP3L, MTDH, PTBP3, HIPK2, IRF2BP2, CHORDC1, CAND1, GMFB, OXR1,
MATR3, FYN, IRS2, DHX15, XPO1, MRPS12, ZFP36L1, MIB1, NIBAN1, PRKCSH, DHX36, ZNF260, CLCN3, SIRT1, KLF6, CELSR1, MAP3K2, FBXO30, RANBP2, LYSMD3, ZNF106, SLC2A1, ATF3, PPP1R12A, BPTF,
NIPBL, CHD6, G3BP2, NAP1L1, DST, IPO7, LUC7L3, RHOB, DMXL1, ZMYM2, PHF3, ID1, TRIM33, STC2, SOCS6, ZFP36L2, CEP350, SMC4, ANKRD50, ABCE1, MYO9A, IFRD1, DEK, JMY, BRIP1,
RO60, ATP6V1A, SMCHD1, NHLRC2, HMGCS1, CREBRF, PTPN4, ATP11B, GOLGA4, ZBTB33, SERINC1, ASXL2, PTPN18, AZIN1, PLPPR3, NAA15, UBN2, OTUD4, SLFN5, KIDINS220, AHR, HIF1A, HSP90AA1, RRM2B, SCAF11,
ACAP2, HSPA8, ATP2B1, EEF2, DUSP6, ACTR2, ZNF281, TFAM, BMPR2, PHC3, CHEK2, SERBP1, IGF1R, CCL14, RAB10, SLC5A3, SERPINB8, SLC2A3, ASNS, SINHCAF, IBTK, TRAPPC8, ZNF91, RAB11FIP2, GDF15,
PIGU, USO1, MINDY2, PLOD2, LNPEP, PREPL, ROCK1, JUNB, SMARCAD1, TAX1BP1, ANXA2, XPOT, CCNG1, DICER1, LRPPRC, DPYSL3, ZNF518A, ATOSA, PIK3CA, CEBPZ, ITGB1, CUL5, SGK1
